# positive regulation of ferroptosis

Organism: Saccharomyces cerevisiae S288C
Source: Gene Ontology annotations
Aspect: biological process
Evidence codes: IEA electronic annotation; IMP mutant phenotype

Any process that activates or increases the frequency, rate or extent of ferroptosis.

Genes annotated directly (3):
- YCP4 (flavodoxin-like fold family protein): acts upstream of or within, IMP PMID:38096056 | involved in, IEA
- RFS1 (flavodoxin-like fold family protein): acts upstream of or within, IMP PMID:38096056
- PST2 (flavodoxin-like fold family protein): acts upstream of or within, IMP PMID:38096056 | involved in, IEA

Identifier: GO:0160020
Parent terms: is a positive regulation of programmed cell death; is a regulation of ferroptosis
Regulates: positively regulates ferroptosis
